Disease: Complement Factor D Deficiency
Species: Rattus norvegicus
Database: Rat Genome Database disease ontology annotations
Identifier: DOID:9001385
Synonyms: CFDD; CFD-RELATED CONDITION; Factor D Deficiency
Parent terms: is a complement deficiency
Evidence codes: ISO sequence orthology

Genes annotated directly (1):
- Cfd (complement factor D): ISO from CTD; ISO from OMIM; ISO from ClinVar PMID:25741868
